Organism: Macaca mulatta
Source: Gene Ontology annotations
Aspect: biological process
Evidence codes: IEA electronic annotation

Genes annotated directly (1):
- SYT1 (synaptotagmin 1): involved in, IEA

GO term: positive regulation of calcium ion-dependent exocytosis of neurotransmitter
Any process that activates or increases the frequency, rate or extent of calcium ion-dependent exocytosis of neurotransmitter.
Identifier: GO:1903235
Synonyms: up regulation of calcium ion-dependent exocytosis of neurotransmitter; up-regulation of calcium ion-dependent exocytosis of neurotransmitter; upregulation of calcium ion-dependent exocytosis of neurotransmitter
Parent terms: is a positive regulation of calcium ion-dependent exocytosis; is a regulation of calcium ion-dependent exocytosis of neurotransmitter; is a positive regulation of synaptic vesicle exocytosis
Regulates: positively regulates calcium ion-regulated exocytosis of neurotransmitter
